Disease: Cri-du-Chat syndrome
Species: Rattus norvegicus
Database: Rat Genome Database disease ontology annotations
Description: A syndrome that has material basis in deletion of the end of the chromosome 5 p arm and that is characterized by intellectual disability, delayed development, small head size, low birth weight, weak muscle tone widely set eyes, low-set ears, a small jaw, a rounded face and a high-pitched cry that sounds like that of a cat.
Identifier: DOID:12580
Synonyms: 5p deletion syndrome; 5p minus syndrome; 5p Minus Syndromes; 5p partial monosomy syndrome; 5p Syndrome; 5p- Syndromes
Parent terms: is a chromosomal deletion syndrome; is a intellectual disability; is a Multiple Abnormalities
Evidence codes: ISO sequence orthology

Genes annotated directly (1):
- Tert (telomerase reverse transcriptase): ISO from CTD PMID:12629597
